ZFP335
Mus musculus, Enrichr library JASPAR PWM Mouse 2025

Set type: genes with a predicted binding motif of a transcription factor near the promoter
Resource: https://jaspar.elixir.no/

Genes (2499):
Cd5, Thsd7b, Arfrp1, Aqp8, Bcl2a1a, Rtp3, Lmo7, Epas1, Hdhd3, Rer1, Parp10, Ric3, Tesc, Tacc1, Spata32, SLCO1A2, Mgat5b, Lgals3bp, RNASET2, Fxyd3, Bcl9, Il23r, Nanos1, Or10ad1, Lcat,
Morc3, KRTAP4-5, Plch2, Qrich2, Myrfl, Ciita, Fam246a, Timp4, Rgs7, Mrpl37, Flcn, Urm1, Tecta, Prl, Ccl28, Wfikkn1, Isl1, Tex52, Rgl3, Pde8b, Rhoc, Synj1, Kif1c, Cd22, Or2c1,
OR10H2, Top6bl, Dcun1d5, Btbd19, Grik5, Garin5b, Ccnb1, Phf19, Dhrs7c, Spaar, Rab44, Tph1, Hycc1, Or5v1, Nr5a1, Snx7, TCL1B, Arfip2, Ntrk2, Rcor1, FAM9B, Rpl7l1, Slc37a4, Or52w1, Srms,
Lrrc58, Meox1, Wdr73, Slc22a5, Morn1, Adamts13, Dll3, Zswim8, Aifm2, Marco, Tspo, Usp9y, Lrrc61, Ear3, Kif2c, Or9k2, Ammecr1l, Rps6ka2, Il21r, Afg3l2, Prr33, Tgm1, Fem1c, Tmigd3, Slc25a34,
OR10G2, Spsb1, Tmem64, Il11ra1, Rcsd1, Nnt, VN1R4, Stmn3, Tbca, Ubc, Clec2d, Ggt7, Grid1, Acsf3, Crabp2, Mfap1a, Crym, B3gnt7, Gemin4, Pnpt1, Exoc3l2, Tex264, Tuba8, Dnah11, Tdrd12,
Nhlrc1, Eps8l2, Tektip1, Crybb1, Etv5, H2ac25, Mipep, Dusp11, Pou4f3, Slc51a, Lamc3, Ablim1, Ca6, Sh3d19, Dennd2c, Kcne1, Dag1, Unc93a, Dlx4, St6galnac6, Rhbdf2, Mmp9, Pax2, Shq1, Veph1,
GOLGA8B, Wfdc5, Traf3ip2, Unc45b, Hjurp, Gadl1, Alkal1, Oas3, Sumo1, Ndc1, Uba52, Col27a1, Klf14, Agpat2, Htr7, Maff, Ikzf1, Nphp4, Evpl, Lamtor4, Tmem154, Gpx4, Slc49a4, Numbl, Prrc2c,
ZNF233, Ssna1, MS4A6A, Asdurf, Serpinf1, Hopx, Ddrgk1, Spart, Ano7, OR7G2, Dnase2a, Cntn5, Padi4, Gpr4, Cnot6, KHDC1L, Tmem185b, Serpine2, Ttf2, Tac4, Msra, Eif3l, Angptl2, Pwp2, Uqcrb,
Tent5d, Endou, Tmem231, Cplx2, Crygs, Cdadc1, Nxf2, Serpinb9, Cln3, Plxnc1, Kctd14, Hormad1, Fbxo7, ZNF169, Edc3, Tmem74, Wbp2, Npsr1, Nrgn, Zfp64, Htr3b, Foxh1, Lrrc25, Spsb2, Herpud1,
Atp1a3, Gatb, Rdh16, Trp53rkb, Sco2, Slc31a1, Vamp5, Ampd3, Prss23, Rdh8, Pitx3, Slc6a8, Mon1a, Kifc1, Senp2, Fam180a, Rnf7, Ltc4s, Jph4, Eci2, Kdm5a, Got1l1, ISY1-RAB43, Pck1, OR2T5,
Pkd2l1, C1qtnf6, Lad1, Dnlz, CCL21, Ptgr1, OR14A2, Adcy8, Mrgprg, Cd247, OR8G5, ISOC2, Slc6a18, Atp12a, Notch3, Slc6a9, Sorbs3, Slc6a5, Abcb10, Wdr5b, Asic2, PRAMEF7, Prph2, SPATA31F1, Cacna2d1,
Asic3, Khdc4, Stpg3, Sergef, Cul7, Slc30a5, Tnfrsf14, Yju2b, Mindy4, Igsf23, FAM209B, Cxcl10, Zfp523, Vps39, Trim31, Taco1, Mylk3, Lhfpl7, Dnm3, Kcnh8, Slc25a48, Fam240b, Mark3, Mtr, C1d,
Lyzl4, Klk1, Spag11a, Ehbp1, PNMA6F, Erich6, PWWP4, Tslp, LOC112694756, Zfp551, Cdk14, Ndufa3, Arhgap24, Prkca, Hs6st2, Drc1, Fam107b, Pank2, Rnf26, Ifi211, Tspo2, Mmp13, Rnase12, Hikeshi, Cldn18,
Thg1l, Lrrc59, Rdh5, Tnfsf15, Noto, Gprc5a, Pcmtd1, Ptprg, KRTAP13-3, Ppp1ca, Myoc, OR10AG1, Laptm5, Wfdc1, Ppp1r9b, Foxr2, Cep78, KIAA0040, Thy1, Dyrk3, Selplg, Ccdc24, Ighmbp2, Tbx4, Ascl2,
Atp5f1a, Fbxo17, Capn15, Ccdc83, Irf4, Lyg2, Adamtsl2, Adrm1, Hadhb, Ccr7, Slc12a3, Tmem97, Slc5a9, Etnppl, Foxq1, SERPINB3, E2f1, Zbtb35, Nutm1, Med4, Skic8, Matn1, Cers6, Pde6b, Npbwr1,
Nrtn, KRTAP5-11, Cep15, Phf14, Ssh1, Isl2, Rbmxl1, Ism2, Kprp, Eml3, Ffar3, Ccdc71, CES3, Tnfrsf13b, Zfp2, Slc38a4, Dync1li2, Eif4a3, Cdc34, Gpc3, ZNF627, Extl2, Capza1, Xrcc1, Slc17a5,
DEFB4B, Lrig1, Sos1, SFTPA2, Orai2, Smim17, Tmem45b, Per1, SULT1A4, Slc5a12, CTAG1B, Btc, Nudt19, Kctd12, Cpxm2, Zfp655, Cryl1, Shisal2a, Ankrd16, Cyp26a1, Pagr1a, LOC102724023, Cnn2, Ncoa3, Kars1,
Nsdhl, Lamtor1, Angpt2, Sh3bp1, Pdcd4, Ldlr, Spop, Chst12, Acsbg2, Slc6a20b, Dcun1d1, Plppr2, Arhgef16, Atp4a, Insrr, Samd12, Hspa12a, Srsf10, Lypd3, C1ra, Tmf1, Rnase4, Il3, Lama4, Trip6,
Tmem69, Mbtd1, Slc35f4, Fam163b, Ccne1, Ihh, Ttc22, Nxn, Gpr143, Olig1, Or8d1, Pik3ap1, Trmt10b, ZNF593OS, Csf2ra, ATP5MGL, Itpa, Cfap263, Ackr4, Uba1, Sparcl1, Jph3, Insig2, Mrpl44, Ccl17,
Htr5a, Tmem59l, Rbbp8nl, Il36g, Qtrt2, Slc10a7, Nup205, Pkn1, Ribc2, Aadat, Sncaip, Alg11, Hoxc11, Or6c6, Trim17, Ntn5, Gpat2, Inka1, Ttc19, Scamp4, Or13j1, Calca, Lzts2, Pde1a, Ulk2,
Aldh3b2, Hs3st5, Cant1, Bco1, Prelid3b, Cep131, Lrrc73, Rwdd3, Or10g9, Nckap5, Blvrb, Musk, Tle2, Myof, Gabrr2, S100a9, Usp50, Lratd1, Dlx1, Hes5, Rufy4, Btn2a2, Vtn, Nudt22, Tomm20l,
ZNF449, Hgfac, Dbx1, Gabra2, Pacsin1, Gprc5d, Acad11, Ms4a3, Rlbp1, Arv1, Podnl1, Tusc2, Cfap126, Cimip2a, TRIM22, Pcbp1, Frmd8, Dpep2nb, Ccnt1, Ccdc68, Arid4b, Sema4a, Rad9a, Grik4, Actr10,
Ern2, Calr, Kdm8, Chit1, Akap17a, Parvg, Septin3, TAS2R10, Cysltr1, Selenbp1, Krtap5-2, Pcdhb5, Mrpl49, Vill, Crh, Steap3, Skor2, MIURF, Gprin3, Pou4f1, Sympk, Plscr3, Brinp2, Slc26a1, Trf,
Fzd7, Slc22a8, Tef, Ccl24, Med21, Usp27x, Krtap16-1, Aadacl4, Erc2, Npr2, Ap3d1, Cfap144, Plcb4, Mtpn, Ubqln1, Mx1, Shank1, Rabgef1, Brinp1, Rprd1b, Mrpl21, Tecpr2, Gdap1l1, Zfp367, Eif5,
Tle6, Syndig1, Cldn3, Cdcp2, Hnrnpf, Nr1i2, Rangrf, Th, RSPH3, Tex9, Fgd3, Nek2, Cdhr1, Ky, Lrrc4c, Or6n1, Cd300lg, Catsper4, Nek4, Snai3, Ramac, Ovol3, Nlrx1, Nsmce1, Ptges3,
Tada1, Htra3, Arhgap5, Proser2, F8a, Dspp, Plce1, Ccdc182, OR2AK2, Gpr75, Slc22a4, Bcl2, Cd4, Aco1, Uspl1, Exoc3l4, Zbtb45, MICOS10-NBL1, Fyb2, Vegfc, Lipe, REG1B, Cd200r1, Stat5a, Myoz1,
Klhl33, Lig4, Nat8, Enpp4, Tspan31, Mxi1, OR7A17, Mta2, Mmp28, Pgam2, Gnpda2, Adat1, Tmem213, Plin4, Utp18, Clu, Cd300c, H6pd, Krt7, Hnrnph1, Rabl2, Gipr, Calcrl, Vnn1, Cs,
Potefam1, Senp8, Cstb, Dio3, Bysl, Inhca, Ptgdr, Sez6l, Trex2, C4a, Kat8, H2bc4, Rpl10l, Ubxn10, Trim5, Or2ag2, Clic1, Emp2, Psat1, Adgrg1, Gtpbp10, Apobec1, Rpf2, Tspan13, Bloc1s5,
Ifna7, Chd1, Sectm1b, Ect2l, Ackr1, Or52b6, Tns2, Ripor1, Pasd1, Mat2b, Spam1, Ddx39a, Ikbke, Syce1, Ostn, Il4ra, Etv2, Lins1, Klrb1, VN1R5, Ywhaz, Dkkl1, Sptbn4, Tmem9b, Mpnd,
Gpr149, Chst3, Hapln4, Slc35f2, Zfp263, Kcne5, Fmnl3, Erich5, CYP3A5, Csta1, Actrt3, CEACAM21, Sirt6, Adora3, St7l, Tacstd2, Htra1, Slc12a9, Ppp3ca, Kmt2d, Tmem25, Gpt, Havcr1, Gad2, SLC9C2,
Mcm5, Spi1, Slitrk3, Klf12, Cct4, Gnpnat1, Cnn1, Spata31g1, Anpep, Sertm1, Rab19, Espn, Adamtsl4, Sumf2, Bsn, Oas1b, SLFN11, Ints14, Pdha1, Mlxip, Gpr155, Lrp3, Pxmp2, Prss2, Dpep2,
Cinp, TAS2R14, Abhd17c, Ptpn6, Myl7, Homer1, Abcc6, Ufl1, Lrrc75b, Slc35e3, Slc25a11, Acss2, Ppp1r12b, Cebpd, Psmc6, Nemf, Gca, Gpr139, Zyx, Gpr37l1, Agbl1, Kpna2, Clpx, Fgf21, Esyt1,
Nrg4, Zfp335, Arhgap4, Fgf4, Gfod2, Zc3h12d, Glt6d1, Cycs, CFC1B, Ggps1, Spock1, Sirpb1a, Htra4, Lxn, OR8H3, Slc25a23, Exoc6b, Epn3, Ppp1r1c, Nop56, LRRC37A2, Ptpru, Dnajc15, Glyat, Cep70,
Trpm3, Pgam5, Myo1h, Saysd1, Bdkrb2, Bhmt, TAS2R60, Mtap, UTP14C, Yy1, Chek2, Paqr6, Eif4h, Zbp1, CLEC4C, ZNF174, Rpp25, Chrna3, Ints2, Wnt2b, Zkscan1, Pik3r3, Dazap1, Pcbd1, Cxxc5,
Kcnab2, Cyp27b1, Mpg, Cmtr2, Mief2, Klrc1, Gpaa1, Ankrd34a, Tmem179, Oser1, Cdh5, Cct7, Ldb2, Cacnb3, Mical1, Gpr146, Trex1, Cd209a, Zscan21, Plac9, Prrx2, Zfp319, Or51f1, Ncor2, Mrps34,
Cd70, Cltc, Krt73, Snurf, Csnk2a2ip, Rd3, Slc17a1, Ttc4, Plekho2, Qrfp, Cer1, Hspb9, Rab43, Itgbl1, Clec4a2, Mpp4, Mog, Kremen2, Rtl8c, Ikzf2, Limd1, Jagn1, Ahnak2, Snx24, Relt,
Slc9a2, Tnnt1, Susd3, Csf1r, Col20a1, Plcxd3, Rtl3, Gas1, Krtap3-1, Cacna1e, Nlrp2, Scml4, Tmem268, Retnlb, Olfm2, Cfap90, Ms4a5, Atg9b, Slc41a1, Lpin3, Znhit3, Hdgfl1, Pcmtd2, Saxo2, Card6,
Las1l, Hamp, Sgf29, Eif1ax, Pgap1, Robo2, Atp1a4, Cbfa2t3, Clps, Epx, Hmox1, F12, Spdef, Tet1, Gpbar1, Smg5, LOC107987479, Coxfa4, Myo1e, B3galt2, Mageb6-ps, Kif19a, Cpne2, Kcnj14, Tsku,
Akr1b10, Nlrp4e, Ddx54, Emilin1, Dyrk4, Col1a1, Pex13, Hras, Man2a1, Actr5, Stk39, Pnkd, Ctse, Hyal2, Nfilz, Abcc4, Gfer, Neil1, Lax1, Dhrs13, Dhx16, Polg2, Pcca, Klhl35, Taf7l,
Gramd4, Cpsf4l, Mettl1, Paxx, Coro2b, Dmpk, Cyb5r3, Tekt4, Hadh, Aadacl3, Rps21, Eri3, Nyx, Ugt1a7c, Thoc5, Gdnf, Ddx6, Cacul1, Zfp583, Depp1, Noxa1, HBA2, TGIF2LY, Ifi30, Kng1,
Gprc5c, Sirt1, Pabpc1l, Psmg3, Spata13, Hbq1a, Rfc2, Serpinf2, Izumo2, Dis3l, Mzb1, Trim47, Cuzd1, Als2cl, Trub1, Prodh2, OR2T7, Usp53, Arl11, Kansl1, Zfp365, Zfp82, Psma6, Nbas, Tert,
ST20-MTHFS, Serpinb5, Mapk1, Etnk1, Tbrg1, Ms4a18, Rpp38, Tjp3, Csmd1, Gnb1, Cpa1, Dhdds, Synj2, Ehbp1l1, Prop1, Madcam1, Stpg4, Tcl1, Maf1, Ccdc9, Lgr6, Nkd1, KRABD1, Zswim7, H2al3,
ZNF892, Upk1b, Pear1, Guca2a, Coq5, Arhgap11a, Xrn2, Gnb3, Adam18, OR51V1, Aif1, Tmbim1, Hmx3, Zfp628, Krt82, Ankrd40cl, Morc4, Tmprss13, Cep85, Gtpbp8, Ttc39a, Lenep, Polr2b, Rasip1, Gsdmc,
Ca8, Engase, Gkn2, Cenpw, Slc30a7, Kctd16, Tmem117, Ppie, Cimip7, Elovl6, Prickle1, Trpt1, Ces1g, HCAR3, Fuca2, Tspan14, Eif4enif1, Trim26, Eme2, ALPP, Nhlh1, Dxo, Hs3st4, Fam219b, Ppp1r26,
Ypel2, Adamts17, Pard3, B3gat2, OR14C36, Ankrd50, Gdf15, Ptges, Atp6v1b1, Sgca, Ppid, Gsdma, Slpi, Exoc3l, Myorg, Zfp512, Smap2, Heca, Nudt11, Haus1, Fam229a, Sardh, Tdp1, Paxbp1, Tnfsf10,
Nifk, Angptl6, Map6d1, Cavin3, Pdia2, Dpy19l1, Ugt3a2, Ing3, Meiosin, Lfng, Spns1, Mrps14, Zfp426, Tmem89, Tyro3, Ccdc159, Luc7l, Degs1, Yeats4, Acd, Mboat2, Scimp, Crb2, Il17c, Ggact,
Pprc1, Slc68a1, Tssc4, Ppy, Sla2, Mrpl33, Or4d10, Piezo1, Slc25a21, Asgr2, Dmap1, Ikbkg, Gprin1, Dnah17, Rnls, Rest, Zic1, SLC60A2, Sclt1, Lsg1, Stam, Lingo3, Fam228a, Hnf1a, Atg4d,
DEFB119, UGT1A3, Dscam, Ndufb4, Ctla4, Etfbkmt, Prkd2, Alpl, Hectd1, Dkk1, Rccd1, Amh, Il10ra, Proser1, Hnrnpl, Mapda, Creg1, Galnt9, Cdc5l, Fndc3a, Nlrp1a, Rgs5, Edn2, Cma1, Dok4,
Lrrc30, Prss57, E2f4, Tbc1d24, Tcap, Armc3, Foxe1, Mfap4, Stard13, Noxo1, Fbxo31, Jpt2, Smc1b, NLGN4Y, PRDM7, Vwa5a, Msx1, Nprl2, Itgb1bp2, Afm, Ccdc154, Dhx30, SLFN12L, Tceal6, PCDH11Y,
Pdxk, KRTAP10-11, Pnrc1, Ece1, Or4e1, Adamts7, Dnah9, Ntsr2, Samd9l, Chrm4, Rimbp2, Trim7, Cep350, Chadl, Catsperg2, Or4d11, Fgfbp1, GPR75-ASB3, Cisd1, Nsun6, Slc6a17, Trp53bp1, Gjc2, Pabpc4, Unc13d,
Klhl18, Cxcr2, Nmrk2, OR5H15, Tekt2, ZNF747, Krt33a, Stard7, Matn2, App, Ski, Sts, SPIN2B, Orai1, Kcnip1, Samd15, Fkbp15, CYP4F8, Cab39, Dennd6b, Bmx, Abcb1b, Slc19a1, Pip4k2c, Dpp9,
Nod1, Lgals12, Myl3, Chrna4, Rbm4b, Tmprss5, Anxa10, Dppa2, Krtap11-1, Eno4, Elavl2, Xdh, Hsd17b3, Uqcc2, Rfwd3, Max, St6galnac5, Tmem109, Bicdl1, Selenok, ZNF780A, Slc17a2, Dennd1a, Saxo6, Atp8b4,
Ncln, Tlx1, Myh14, Tmem271rt, Rtn4ip1, HLA-DMB, Tigar, Asic1, Trim43b, Slco5a1, Ankle2, Nck1, Adgrg2, KIF4A, Hmga1, SULT1C3, Stk25, Sar1a, Spire2, Fetub, Cndp1, Mageb5, SERPINA1, Hnrnpab, Ripor3,
Wdr20, Tmem52, Mob1b, Cilk1, Itprid1, Aspscr1, Odaph, Zmat4, Dleu7, Aldh3b1, Coq10a, TUBA3C, Col11a1, Gtf2f1, Gk5, Spic, Galp, Muc6, C1ql2, Rpl28, Cdh15, Bcl7c, Fbxl15, Hspa12b, Il24,
Chst9, Rab4a, Ano2, Slc22a1, Teddm1a, Kin, Spata31h1, Nlrp10, Acox3, Ap4e1, Fam3a, Dtwd2, Frey1, Tigd5, Atrn, Nsmf, Chml, Vstm2b, Adam22, Figla, Mxd3, Filip1l, Atp5f1c, Des, Glce,
Gbp4, Pml, Gskip, Ccdc78, Rnf167, Acap2, Rnf5, ZNF274, Tmem218, Fuom, Tnni3, Gpr20, Or10a3, Or52n4, CLDN34, Fam163a, ZNF724, Npas4, Chia1, Tecr, Vil1, Cibar2, Pcdha6, Loxl4, Rph3al,
Tsen2, Ola1, Sycp3, Paqr4, P2ry13, Hspb2, Med11, Bmper, Frzb, Stmn4, Exoc3, Cbfb, Ccdc158, Map3k7, Cpt2, SCGB1C2, Cap1, Zfp474, Nol9, Hspbap1, Cuedc2, St3gal3, Actr6, Pkn3, Srrm3,
Myo19, Ivns1abp, Ticam1, Irx2, Dlgap4, Slamf9, Eef1d, Soat2, Nrxn3, Nrn1l, Mrgprx1, Proc, Asrgl1, Usp36, Asah2, NT5C1B-RDH14, Boll, Rps18, Nanos3, Cryab, Arih1, OR4C45, Il1rapl2, Lrfn3, Gas2l1,
Tmprss9, Abhd5, Zswim5, Mrs2, Rhot1, Slc36a3, Fgfbp3, SLC35E2B, OR2A1, Oxr1, Alg8, Lsm5, Slc25a33, Hemgn, CES2, Ush1c, Pde2a, Dnaaf11, Prom2, Ptpmt1, Psapl1, Syngap1, Cndp2, Cox14, Fsd2,
Apol7a, Spocd1, Oc90, Gnmt, Trpv5, Ndufaf6, Edar, Ninj1, Lair1, Tti1, Zdhhc23, Enpp6, Cdca4, Dscc1, Slc71a2, Dapk2, Becn2, Itga1, Lrrc31, Esyt3, Polr1f, Sema3c, Sdcbp2, Farp1, Arl5a,
Map3k11, Chd6, Macrod2, Prdm14, Vwa5b1, Dmxl2, Taar2, Ptprcap, Mchr1, Lpar1, Ccdc85b, Cfap46, Acta2, Qtman, Celf6, Lemd1, Cops8, Zcchc4, Zrsr2, Emd, Hid1, Haghl, Hps1, Cfap52, Aptx,
Garnl3, Pola1, Atp5po, Palld, Brdt, Pvrig, Ypel3, Orm2, Sec23ip, Dsg1a, Zcchc12, Qsox1, Crybg2, Dux, Nme9, Sft2d1, Ereg, Ahcy, Lrwd1, DEFB121, Oaz2, Abcf3, Efl1, Atp6v1g3, Fgf9,
Ccdc180, Rnf208, Lefty1, Col17a1, Slc8a3, Tinagl1, Calhm1, Obp2b, Il12b, Plpp6, Wdr13, Dapp1, Rsad1, Susd2, Cadm2, Sec14l2, Alkbh1, Lims2, Caly, Cby3, Pgm3, Lep, Dand5, Ccer2, Atp2c1,
Slc16a4, PPP1R2B, Pla2g6, Champ1, Jak1, Slc25a41, Lbp, Cspg4, Slc39a9, Mknk2, Rgs6, Otor, Clasrp, Shc3, Hspa8, Klhdc7b, Gstm1, Cplx1, Cd163, Hoxd12, Fcer2a, Sh3rf2, Scin, Uroc1, Gfap,
SERPINA3, Acy3, Klhl17, Napsa, Ccdc34, Zdhhc17, Vgll2, Stx8, Trappc14, Or8j3, Cdh23, C1qtnf1, Vamp8, Ugt1a6a, Rtl5, Ttc33, Slc22a7, Slc48a1, Runx1, Synrg, Crb1, Cc2d2b, Tmcc3, Nutf2, Sfi1,
Slitrk4, Cdk3, Col4a3, Als2, Zdhhc15, Cd300lf, Neurog3, Dusp12, Tmem273, Gngt2, OR5P2, Ccdc32, Rph3a, TNFRSF10D, Itga8, Crlf2, Lta, Eda2r, Wdr37, Mospd1, Maoa, Lyrm1, Adat3, Fam167a, DNAH7,
Mrgpre, Irf7, Slc1a4, Slc28a1, Arhgef10l, Kcnk4, DHRS4L2, Cmya5, Cox15, Acaa1a, Tgif2, Eef1akmt3, Ms4a7, Tmco2, St6galnac4, Smco3, Ccdc91, Bpifb1, Gja1, Itm2a, Neurl2, Clca2, Dusp15, Or10x1, Ropn1l,
Bfsp2, Slco4c1, Or5an1, Lrp2, Ldb3, Slc39a3, Stxbp5l, Cpa4, Tlr5, Ascl5, Tnks, Cnksr1, Nps, Sharpin, Ncf4, Dnajc12, Klhl38, Trappc8, Hsd3b1, Lipt2, Pthlh, Swi5, Galntl6, Hs3st3a1, Il16,
Bbln, Antxrl, Srsf4, Ddx56, Nhlrc3, Nusap1, Inpp5e, Gimap8, Xkrx, Alcam, Cnot10, Ntn1, Abcb9, Ctnna2, Tex48, Neil2, Dguok, Prkar1b, Atp6v1e2, Nt5c1a, Hrc, Enox1, Pomc, Ngly1, PRR23B,
Ero1b, Rtn2, Pkmyt1, Galnt12, Tubb4a, Crls1, Tmem150a, Kcnmb3, Apba2, Xkr8, Zfp579, Olig3, Actr1b, Hdac10, Ambp, Nup62, Fndc3b, Fam240a, Gpr151, Cldn25, ZNF605, Pabpc6, Rnf170, Krtap3-3, Cdsn,
Rimkla, Tas1r1, Cd19, Gga1, DEFB124, Rab9b, C1qc, Abhd13, Cntln, Onecut1, Cyp19a1, Tmem71, Kics2, Tnfrsf25, Ampd2, Pitpna, Cutc, Efcab14, OR4A16, Svs3a, Cacng1, Lurap1, Tmem140, Prag1, Tyk2,
Ube2z, Sod1, Nme3, Tln2, Klhl36, Saxo1, Hsd17b7, Gatm, Plod1, Mtfr1, Cyb5r1, H2bc26, ZNF251, Dsc3, Actrt2, Mogat1, Sofu1, Efcab11, Ass1, Fkbp6, Klhl4, Ttc13, Avpr1a, Mymx, Gjb1,
Tifab, Tenm4, Trrap, Ngef, Thrsp, Ank, Cox5b, Hnrnph2, Pcgf5, Guk1, Ctsc, Stab1, Pknox1, Usb1, Pcdh10, Morn2, Cdh17, Hyal3, Krt23, Rbfox1, Asns, Trmu, Or52a5, Daam2, Obscn,
Zdhhc8, Gchfr, Atp7b, Vps4a, Exoc1l, LOC124905743, Blcap, Dnajc6, Hapstr1, Armc8, Cox18, Ubac1, Nme6, Gabrb3, Ffar2, B4galnt2, Nudt16l1, Dnmt3b, Stau1, Slc25a2, Gadd45a, Phf11, Dao, Ch25h, Ift70b,
Pemt, Rel, Cetn2, Smarca2, Prss22, Ak7, Glipr1l1, Siglece, Samm50, Llgl2, Gml, Nufip1, Dlg1, Pes1, Sh3glb2, Rpl10a, Serpina1f, Nlrp3, Lix1, Ubqlnl, Hsd17b2, Grm8, Sult2a1, H1f1, Gimap5,
Pla2g10, Plaat3, Sertad1, Asb7, Polr2g, Noa1, Syn2, Csf2rb, Otud3, Mycn, Phgdh, Rac2, Smarcc1, Tpsg1, Rspo1, Rpl13a, Abraxas2, Gucy2c, Srgn, Tmem88, Pdcd1, Sbds, Prr5, Psmd7, Ppp2r5a,
Panx3, ZNF383, Hmces, Clec5a, Irf9, Rxylt1, Tlr8, Puf60, Or2a14, Rnft1, Eno1, Ca14, Itgb1, Parp3, RNF113A, Vav3, Tfcp2l1, Ptges2, Mfng, Caskin1, Catsperd, Gsg1, Cdhr4, Cuedc1, OR8S1,
Pcdhga5, Msantd5, LY6S, OR2AP1, Ago1, Vegfb, Ankrd33, Apobr, Aoc2, Rxra, Naa80, Arl4a, Or56b2, Smim29, Eef1a2, Atg101, Col6a1, Acp3, Gabrp, Rabl6, Mcl1, Bag3, Gabarapl2, Nnmt, Sbk1,
Pwwp3a, KRT6C, Myadml2, Dync2h1, TRIM6-TRIM34, Wdfy1, Inca1, Lrrc14b, Slc36a4, Exosc10, Acin1, BUB1B-PAK6, Smim24, Adamts10, Blm, Cd6, Cpne6, KRTAP4-3, Cyth1, Or5b3, Dnaaf5, Amz1, Commd4, Klhl7, Coa5,
Slc16a10, Skp1, Hhatl, Awat2, Or3a1, Or51s1, Tbxa2r, Carmil2, Tarbp2, Nudt16, Loxl1, Lef1, Pth1r, Nkapl, Btbd8, Hif3a, Hnmt, Nsg2, Pitrm1, Fmr1, Krtap4-1, Ntn4, Tex19.1, Selenop, Ccdc80,
Dok7, Sp140, H2bc13, Or6b3, Dync1li1, Tbpl2, Fuca1, Apol6, Mrgprf, CALML5, Mcph1, Or56b1, Itih6, Fam181a, Or52h1, Adam15, Cenpn, Rhcg, Tnfaip6, Drc2, Foxa3, Aasdh, Gpam, Fbxo24, Arfip1,
Btbd9, Hpse2, Scap, Fau, Agpat1, Spata21, P2ry4, Pip5kl1, Ccdc50, Mrpl4, Ptbp2, Cfi, Suds3, Espnl, Grhl3, Pnma8c, Fam20c, Czib, Cc2d1b, Fgf11, Timm10, Hook3, Dnph1, Hddc2, Cryba4,
Bbs2, Kdm4c, Pld4, LILRB5, Apod, Nras, Trarg1, Dnpep, Lpp, Bin2, Prss58, Clpsl2, Alpk3, Nt5dc2, Pzp2, Vps26a, Mtx3, Dlg5, Tmem130, Wnt5a, Trim13, Dnajb1, H4C15, Mei1, H1f0,
Lrch4, Fhip2b, Naa10, Scube3, Epb41l3, Akr1c6, Efs, Purg, Lgals3, Agtrap, Tpgs1, Tefm, Pfas, Btbd6, Fbh1, Dgkb, Misp, Sgpp2, Tnfrsf13c, Heyl, Hspa13, Apoc1, Ccdc170, Mrgprd, Pi4ka,
Aldh3a1, Nek10, Loxl3, Sgk3, Tmprss2, Sec61g, Ptprh, Rab17, Tmem216, Ptger1, HLA-DRA, Ppp1r35, Ldoc1, Slc25a35, Or11h4, OR2AJ1, Gpr45, Cd79a, Shroom3, Magohb, Ang, Brip1, Slc11a2, Mcat, Rab33b,
CYP2A7, Dcx, Syn1, Lce1m, Odad4, Lgals1, Stc2, Tjap1, Gna15, Cfap410, Son, Alkbh4, Saxo3, Nat9, Clip4, Spcs3, Elmo2, Rora, Prelid1, Tmem266, Zfp654, Tmem81, Pnpla5, Kncn, Gpr88,
Col4a4, Serpina6, Hs3st1, Utp23, Tmem108, Tgfbr3l, Il12rb2, Chchd2, Dpp4, H2ac4, Igfbp7, Alox15, Alyref, Ipo4, Slc22a13, Pou6f2, Vgll4, Hpd, Zfp37, Nav2, Dhrs7, Insyn2a, Pdgfb, Catsper2, OR5AC2,
Prrg3, Plekhd1, Rnf222, Cox6a1, Hspb7, Cln8, Syt8, Lyg1, Rnf112, Dpt, Atp5f1d, Klhl20, Abcc3, Prdx5, Casc3, Necab3, Ttc39b, Cxcl3, Frmd4a, Gnat3, Mybpc2, Adgrg4, Commd7, Krt72, Mxra8,
OR4X2, Wdr72, Sh2d3c, Asb10, Tnfaip8l1, Ifit3, Lgsn, Sh2d7, Pigs, Clip3, Upf2, Stap2, Mki67, Tox4, Dppa5a, Scarb1, Eif3g, Ckb, Tnnt3, Trhr, Galnt6, Insc, Slc43a2, Slc8b1, Galnt18,
Or2l13, Rasgrp3, Eif1b, Oprk1, Dhx57, Cldn12, Cfap73, C2cd2, SSX4B, Faap100, Piezo2, Cers1, Efcab3, Sdc4, Cyp4x1, Ttyh3, Trpm8, Slc25a44, Srrm4, Or10s1, Zfhx2, Scn1b, Cblif, Tmie, Rbm5,
Cd300ld, Tnfrsf21, Degs2, Panx2, Fhip1b, Lpar5, Slc35d3, Agxt, Cchcr1, Spata20, Sh3bp5, Tbx2, C1s1, Gzmb, Pdia3, Ift43, Wdr26, Ngf, Mtln, Upk3b, Pikfyve, Ankrd55, Abo, Hoxa2, Hacd4,
Ube4a, Rpl5, Smim5, Dmkn, Ifnar2, Pigw, Rabepk, Lman1l, Opcml, Cacybp, Kcnj5, Qrsl1, Zswim2, Aurkc, Scly, ZNF429, Pip4p1, Pla2g2e, Flywch1, Tmem62, Lmntd2, Lmnb2, Sugt1, Acot1, Gfra1,
Sgms2, Lhfpl3, Abca3, Polr2d, Arhgap30, Cimap1c, Fahd1, Fgfr3, Cd37, Raph1, Ppp1r15a, Ttpal, Gal3st3, ZNF845, Cybrd1, Bahcc1, Cdc20b, Smarcd3, Plekhh2, Lclat1, Scgn, Slc16a2, Inhba, Wscd2, Pappa2,
Nog, ZNF648, Ly6l, Aqp9, SETSIP, Irak1, Mad2l2, Or5m3, Nap1l2, Ermap, Pcna, OPN1MW3, ERVFRD-1, Ddx18, Slc38a7, Itln1, Aph1b, Timm10b, Stk4, Mterf1a, Ube2q1, Ms4a15, Terf2ip, Baiap2l2, CYP4F12,
Mypop, Mroh2b, Rom1, Slc38a1, Or2h1, Aqp2, Plcd1, Soat1, Nlrp9b, Cd52, Tbc1d10b, Hsf4, Atp2a3, Arhgap19, Ecsit, Telo2, Enox2, Tyrp1, Il25, Lonp1, Fasn, Eda, Manea, Tbata, Pdlim7,
Extl1, Sgip1, Ccdc42, Pdhx, DGCR6L, Lcorl, Col8a1, Homer2, Ccl27a, Wdr83os, Or8k3, Magea10, Gper1, Esco2, Pdzd2, Rnd1, Pdgfrb, Spmip5, Cdk17, Lif, Sh3bgrl3, Septin12, Map2k6, Tmem278, Tpp2,
Grhpr, Fam110a, Tbce, Vps52, Chrnb3, Myh10, CYP2J2, Or4c15, Pinlyp, Acsm5, Tgm2, Ffar4, Pou5f2, Irgm1, Or2i1, Map4k2, RBMY1D, Tcf19, Zc3h13, Tacr1, Unc50, Got2, Spmip2, Asic5, Themis2,
Or5al1, Mab21l4, ZNF34, Slain1, Rcan1, TSSK1B, Ccl19, Ceacam16, OR56B4, Asb16, Relb, Nars2, Lcmt2, Klk6, Bckdk, Asb14, Yju2, Naa15, Smg9, Prelp, Or11h7, Aass, Haao, Leprot, Gbp6,
Tacc2, Gpr160, Pcnx3, Asprv1, Ccdc179, Gzmm, Tmem79, Pin4, Kcnh1, Fgf18, Tbc1d10c, Tsr2, Golm1, Tmem132a, Shld2, Pdlim4, Sst, B3galnt2, Ucp1, Ccdc201, Opn3, Dele1, Sec14l3, Calhm2, Preb,
Alkbh3, Sec22c, Myom2, SLC22A9, CORO7-PAM16, Fbxo41, Muc17, Traip, Mybphl, Ralgapa2, Defa6, Amigo3, Serpinb10, Mpp3, Apoc3, Rtl6, Zfp775, Ccdc141, Lingo2, Snai1, Emp1, Whr1, Sbno2, Gabarapl1
